GO term: negative regulation of ATP biosynthetic process
Species: Macaca mulatta
Database: Gene Ontology annotations
Description: Any process that stops, prevents or reduces the frequency, rate or extent of ATP biosynthetic process.
Identifier: GO:2001170
Synonyms: negative regulation of ATP anabolism; negative regulation of ATP biosynthesis; negative regulation of ATP formation; negative regulation of ATP synthesis
Parent terms: is a negative regulation of purine nucleotide biosynthetic process; is a negative regulation of ATP metabolic process; is a regulation of ATP biosynthetic process
Regulates: negatively regulates ATP biosynthetic process
Child terms with annotated genes: negative regulation of mitochondrial ATP synthesis coupled proton transport (1)
Aspect: biological process
Evidence codes: IEA electronic annotation

Genes annotated directly (2):
- PARP1 (poly(ADP-ribose) polymerase 1): involved in, IEA
- PID1 (phosphotyrosine interaction domain containing 1): involved in, IEA

Further genes annotated to more specific terms (1):
ATP5IF1
